Organism: Caenorhabditis elegans
Source: WormBase anatomy annotations

Genes expressed here (53):
- ace-2 (Carboxylic ester hydrolase): WBPaper00006040
- apl-1 (Amyloid-beta-like protein): WBPaper00037623
- bli-1 (Cuticle collagen bli-1): WBPaper00066976 | enriched, WBPaper00065841
- cdc-42 (Cell division control protein 42 homolog): WBPaper00053971
- ceh-14 (LIM/homeobox protein ceh-14): WBPaper00004435
- ceh-88 (Homeobox domain-containing protein): WBPaper00029055
- cki-1 (Cyclin-dependent kinase inhibitor 1): WBPaper00029059
- cpz-1 (Cathepsin Z-1): uncertain, WBPaper00006379
- cri-2 (Putative metalloproteinase inhibitor tag-225): WBPaper00031003
- cut-6 (Cuticlin-6): WBPaper00006072
- daf-4 (Cell surface receptor daf-4;Serine/threonine-protein kinase receptor;receptor protein serine/threonine kinase): WBPaper00002915; WBPaper00038232
- dmd-3 (Doublesex- and mab-3-related transcription factor dmd-3): WBPaper00031953
- elt-3 (Transcription factor elt-3): WBPaper00003515
- glb-1 (Globin-like protein): enriched, WBPaper00065841 | uncertain, WBPaper00032254
- grl-26 (Ground-like domain-containing protein): WBPaper00066976
- hpl-1 (Chromobox protein homolog hpl-1): WBPaper00028349
- inx-11 (Innexin;Innexin-11): WBPaper00005286
- itr-1 (Inositol 1,4,5-trisphosphate receptor itr-1): WBPaper00003693 | enriched, WBPaper00065841
- lin-29 (C2H2-type domain-containing protein;Zinc finger transcription factor lin-29): WBPaper00002521
- lin-44 (Abnormal cell lineage protein 44): WBPaper00002293; WBPaper00028436; WBPaper00038522; 1 more | enriched, WBPaper00065841
- lon-2 (LONg): uncertain, WBPaper00029002
- lon-3 (Cuticle collagen lon-3): WBPaper00005272 | enriched, WBPaper00065841
- mab-23 (DM domain-containing protein mab-23): WBPaper00005463
- mfb-1 (F-box domain-containing protein): WBPaper00024548
- mlt-10 (Molting protein mlt-10): WBPaper00026763; WBPaper00036066 | enriched, WBPaper00065841
- mlt-8 (uncharacterized protein): WBPaper00026763 | enriched, WBPaper00065841
- mom-2 (Protein mom-2): WBPaper00045644
- nas-33 (Zinc metalloproteinase nas-33): WBPaper00035910
- nas-36 (Zinc metalloproteinase nas-36): WBPaper00024242
- nas-37 (Zinc metalloproteinase nas-37): WBPaper00024242
- nas-7 (Zinc metalloproteinase nas-7): enriched, WBPaper00065841 | uncertain, WBPaper00035910
- ndg-4 (Nose resistant-to-fluoxetine protein N-terminal domain-containing protein): uncertain, WBPaper00003655
- nhr-206 (Nuclear receptor): WBPaper00036257
- nhr-208 (Nuclear Hormone Receptor family): WBPaper00036257
- nhr-25 (Nuclear hormone receptor family member nhr-25): WBPaper00038232 | enriched, WBPaper00065841 | uncertain, WBPaper00004124
- nhr-41 (Nuclear Hormone Receptor family;Nuclear hormone receptor E75;Nuclear receptor): WBPaper00006412
- nrf-6 (Nose resistant to fluoxetine protein 6): uncertain, WBPaper00003655
- peb-1 (FLYWCH-type zinc finger-containing protein peb-1): WBPaper00004526
- php-3 (Homeobox protein php-3): uncertain, WBPaper00038232
- qua-1 (Protein qua-1): WBPaper00026763; WBPaper00027129 | enriched, WBPaper00065841
- rncs-1 (ncRNA): WBPaper00032126
- sem-4 (Spalt-like protein sem-4): WBPaper00004300
- smf-3 (NRAMP-like transporter smf-3): WBPaper00035485
- smoc-1 (Thyroglobulin type-1 domain-containing protein): WBPaper00055882
- sur-5 (Acetoacetyl-CoA synthetase): WBPaper00003142
- unc-115 (Actin-binding lim zn-finger protein limatin involved in axon guidance): uncertain, WBPaper00003196
- unc-73 (CRAL-TRIO domain-containing protein;DH domain-containing protein;Rho guanine nucleotide exchange factor 26;Triple functional domain protein): WBPaper00003027
- vab-7 (Homeobox protein vab-7): WBPaper00005153
- vha-17 (V-type proton ATPase subunit e): WBPaper00026591
- wrt-1 (Warthog protein 1 N-product): WBPaper00003717
- wrt-4 (Warthog protein 4 N-product): WBPaper00003717 | enriched, WBPaper00065841
- wrt-8 (Warthog protein 8 N-product): WBPaper00003717
- Y18D10A.23 (Amino acid transporter transmembrane domain-containing protein): uncertain, WBPaper00005281

Genes expressed here: WBPaper00032329 (23):
- mir-245 (ncRNA)
- lin-4 (ncRNA)
- mir-235 (ncRNA)
- mir-84 (ncRNA)
- let-7 (ncRNA)
- mir-44 (ncRNA)
- mir-230 (ncRNA)
- mir-785 (ncRNA)
- mir-788 (ncRNA)
- mir-241 (ncRNA)
- mir-237 (ncRNA)
- mir-53 (ncRNA)
- mir-57 (ncRNA)
- mir-79 (ncRNA)
- mir-47 (ncRNA)
- mir-231 (ncRNA)
- mir-42 (ncRNA)
- mir-238 (ncRNA)
- mir-71 (ncRNA)
- mir-46 (ncRNA)
- mir-35 (ncRNA)
- mir-41 (ncRNA)
- mir-359 (ncRNA)

Genes expressed here: WBPaper00005281 (5):
nud-2, btbd-10, tmem-184, H10E21.1, R09A8.5

Genes expressed here: WBPaper00038232 (4):
sys-1, sma-3, arl-1, vav-1

Genes expressed here: WBPaper00038232 | enriched, WBPaper00065841 (5):
- blmp-1 (B lymphocyte-induced maturation protein 1 homolog)
- inx-13 (Innexin)
- nob-1 (Homeobox protein nob-1)
- abcx-1 (ABC transporter family G domain-containing protein)
- inx-12 (Innexin-12)

Genes expressed here: enriched, WBPaper00065841 (615):
aagr-4, abch-1, abu-12, abu-13, AC3.5, acdh-2, acdh-6, acn-1, acp-6, acs-3, adt-1, adt-2, adt-3, agmo-1, amdh-1, anr-29, aqp-2, atf-2, atf-8, B0034.1, B0222.5, B0361.9, B0393.5, B0403.5, B0410.3,
B0507.6, bed-3, best-1, best-14, best-17, best-22, best-24, bli-2, bli-6, brp-1, bus-10, bus-24, bus-4, bus-5, C01A2.2, C01B10.11, C01C10.2, C01H6.4, C02B8.12, C02E7.6, C02E7.7, C02F4.4, C02F5.14, C04F12.16, C05C8.7,
C05D9.4, C06E7.4, C06G1.1, C07A9.12, C07E3.10, C08G9.2, C09F5.1, C11E4.7, C11H1.5, C11H1.9, C14B9.3, C15C6.1, C15F1.2, C16B8.2, C16B8.3, C16E9.1, C17G10.7, C18D11.1, C18D11.6, C23H4.8, C25E10.5, C26B9.3, C26F1.1, C27A7.5, C30F12.5,
C30G12.4, C30H6.5, C34C12.6, C34D1.4, C35A11.2, C35A5.11, C36B7.5, C39B5.5, C39E9.7, C39E9.8, C45G9.12, C49H3.16, C50F4.8, C52G5.2, C54E10.11, cdh-3, cdh-9, ceh-30, ceh-37, ceh-43, ceh-6, cest-24, che-14, clc-6, clec-1,
clec-139, clec-180, cnc-1, cnc-10, cnc-8, col-10, col-104, col-105, col-107, col-109, col-110, col-111, col-113, col-115, col-117, col-118, col-12, col-120, col-125, col-13, col-130, col-133, col-138, col-14, col-144,
col-145, col-150, col-154, col-155, col-156, col-157, col-161, col-162, col-166, col-167, col-168, col-169, col-17, col-170, col-173, col-174, col-175, col-177, col-180, col-182, col-186, col-3, col-33, col-34, col-38,
col-41, col-48, col-49, col-58, col-60, col-61, col-63, col-65, col-68, col-69, col-71, col-73, col-77, col-79, col-88, col-89, col-90, col-91, col-97, cpg-22, cpg-23, cpg-7, cpn-2, crim-1, ctg-1,
cut-2, cut-4, cuti-1, cutl-17, cutl-20, cutl-21, cutl-24, cutl-28, cutl-29, cutl-4, cutl-8, cutl-9, cyp-13A2, cyp-34A1, cyp-42A1, cysl-3, D1022.5, D2023.1, D2030.12, daam-1, daf-6, dbd-13, dbd-14, dbd-15, dbd-17,
dbd-19, dbd-3, dbd-5, dbd-7, dbd-8, dbd-9, dcar-1, dex-1, dhs-16, dhs-23, dhs-5, dkf-1, dpy-13, dpy-31, dpy-4, dpy-5, dpy-6, dsl-7, dyf-4, E01G4.6, E04F6.8, eat-20, egl-20, egl-5, elf-1,
epic-1, epic-2, epic-3, F01D5.6, F01G10.10, F08G2.8, F09A5.2, F09E10.1, F10D11.6, F13B6.1, F13D11.4, F13D12.3, F14F9.8, F15B9.11, F15B9.8, F17H10.2, F18E9.4, F21A3.3, F21G4.1, F26D2.3, F26F12.5, F28H7.8, F29G6.1, F32D8.7, F33A8.7,
F33D11.16, F33D4.6, F35C11.6, F35H8.2, F36H1.11, F36H9.5, F37C4.6, F39D8.3, F41C3.11, F41D9.2, F41F3.3, F43C9.2, F43G6.4, F44A2.3, F44E2.4, F44F4.3, F45D3.3, F45D3.4, F45E4.5, F46C3.6, F46C8.8, F46G11.2, F47B10.5, F47E1.2, F48C5.2,
F52E1.5, F53A9.6, F53A9.7, F53A9.8, F53B3.5, F53B3.6, F53E10.1, F53F1.4, F53H4.3, F55B11.4, F55H12.3, F55H12.4, F56B3.2, F56D3.1, F56F3.7, F57F5.3, F57G12.2, F58E6.13, F58H1.5, F59E11.6, F59E11.7, F59F5.7, fasn-1, fbn-1, fkb-4,
fkb-7, flp-2, fmo-4, fshr-1, gad-3, gmap-2, gmap-3, gpx-5, gpx-6, grd-12, grd-16, grd-6, grdn-1, grh-1, grl-12, grl-15, grl-16, grl-18, grl-4, grl-5, grl-7, gst-19, gst-21, gst-30, gst-35,
gtnt-16, H03E18.1, H10E21.4, H13N06.2, H14N18.4, H23N18.5, H42K12.3, haly-1, ham-1, hhat-1, hil-7, hlh-14, hog-1, hpo-36, hst-3.2, idpp-14, ifa-1, ifb-1, ifbp-1, igcm-1, ins-13, irld-6, irx-1, jud-4, K01A2.5,
K01D12.9, K02E11.10, K02G10.15, K03H9.3, K04G2.7, K08E5.5, K09E2.3, K09H9.5, K09H9.8, K11G9.5, K12G11.6, kin-15, klf-3, lact-8, lbp-1, lec-6, lec-8, let-4, let-522, let-653, let-805, lfe-2, lgc-21, lgc-27, lin-26,
lin-42, lin-46, lipl-6, lips-10, lips-3, lips-7, lips-9, lon-1, lon-8, lpr-1, lpr-3, lpr-4, lpr-5, lpr-6, lpr-7, lrp-1, ltd-1, M03A8.3, M03E7.2, M03F4.6, mab-3, mab-7, mam-5, mam-8, mboa-1,
mec-5, mig-14, mlt-11, mlt-9, mltn-13, mua-3, mua-6, mup-4, nas-13, nas-30, nas-38, nex-3, nhr-50, nhr-55, nhr-57, nhr-87, nipi-4, nlp-25, nlp-27, nlp-28, nlp-29, nlp-30, nlp-34, noah-1, noah-2,
npax-3, nspg-1, nssp-16, nsy-4, nxnr-1, oac-29, oac-46, obr-1, pah-1, pal-1, pana-1, paqr-3, pat-12, pepm-1, pept-2, pept-3, phlp-2, phy-2, piki-1, pqn-35, pqn-37, ptr-1, ptr-10, ptr-11, ptr-14,
ptr-15, ptr-16, ptr-17, ptr-18, ptr-2, ptr-20, ptr-23, ptr-3, ptr-4, ptr-6, ptr-8, pugs-11, pugs-4, pugs-8, R02E4.3, R02F11.9, R03H10.1, R03H10.2, R05G9R.1, R06A10.1, R07E3.6, R07E5.4, R08A2.5, R102.11, R11D1.13,
R12E2.14, R12E2.15, R12E2.7, R74.2, ram-2, ram-5, rdy-2, rhr-1, rhy-1, rig-4, rips-1, rol-1, rol-6, rol-8, scav-2, sem-2, skpo-3, slc-17.9, sma-1, snf-12, snf-3, spi-1, spig-12, spig-16, spig-17,
spin-1, spp-13, sqt-1, sqt-2, sqt-3, srlf-1, srr-1, sru-27, sssh-1, sta-2, subs-4, sups-1, suro-1, swt-5, sym-1, T01B10.5, T01B6.1, T01B7.13, T01D3.3, T04C12.11, T05A7.7, T06A4.3, T06D8.10, T06G6.6, T08B1.4,
T13C2.2, T14A8.2, T16G1.2, T17H7.7, T19A5.3, T19B10.2, T19C3.2, T20F5.4, T21C9.9, T25G12.11, T25G12.3, tag-297, tir-1, tth-1, ttr-20, twk-1, twk-22, twk-47, twk-5, txdc-12.1, tyr-6, ugt-55, uroc-1, vab-23, vab-9,
W02F12.2, W02F12.8, W03F9.11, W04C9.8, W06A11.1, W09G12.10, wrt-2, wrt-6, wrt-9, Y102A11A.5, Y105C5A.8, Y105E8A.13, Y106G6E.1, Y106G6E.3, Y110A7A.15, Y110A7A.21, Y15E3A.4, Y18H1A.9, Y22D7AL.6, Y26E6A.3, Y32G9B.1, Y37A1A.3, Y38H6A.5, Y40B10A.9, Y43C5A.3,
Y45F10D.14, Y46G5A.29, Y46H3A.4, Y46H3C.5, Y46H3C.7, Y47D3A.32, Y47D7A.11, Y47D7A.13, Y47D7A.15, Y47G6A.21, Y48G8AL.12, Y48G8AL.16, Y4C6B.2, Y52B11A.8, Y53F4B.27, Y54F10AM.6, Y55B1BL.1, Y57G11A.4, Y57G11C.31, Y58A7A.2, Y59E9AL.4, Y65A5A.1, Y71G12B.25, Y73B6BL.44, Y7A9A.79,
ZC443.1, ZC449.5, zipt-2.2, ZK1025.3, ZK154.1, ZK180.5, ZK180.6, ZK353.2, ZK669.3, ZK795.6, ZK84.1, ZK930.2, zmp-5, ztf-16, ztf-30

Structure: hyp8
Tail ventral hypodermis, 8th hypodermis cell
Identifier: WBbt:0004381
Parent terms: is a hypodermal cell; part of tail hypodermis
